Organism: Homo sapiens
Source: miEAA, HMDD precursor

microRNAs (3):
hsa-mir-106a, hsa-mir-145, hsa-mir-17

microRNA set: Bicuspid Aortic Valve Disease
